Epithelioid And Spindle Cell Nevus
Homo sapiens, Harmonizome dataset DisGeNET Gene-Disease Associations

Link: https://www.disgenet.org/browser/0/1/0/C0206739
Set type: disease
Association: gene-disease associations curated from genetic association studies
Measurement: genetic association by data aggregation from genome-wide association and other genetic association studies

Genes (21):
ALK BAP1 BRAF CCND1 CDKN2A GNA11 GNAQ HRAS IGFBP7 MAGI1 MAP2K7 MLPH MYB NRAS PCNA PTGDS RAF1 RNF2 RREB1 TP53 ZHX2
